Driver genes in NSCLC
Homo sapiens, IntOGen compendium of mutational cancer drivers

Parent terms: is a Cancer driver genes, all tumour types

Drivers (45):
- ALK (ALK receptor tyrosine kinase): activating, (7% of 510 samples, HARTWIG_WGS_NSCLC_2023)
- APC (APC regulator of Wnt signaling pathway): loss of function, (5% of 510 samples, HARTWIG_WGS_NSCLC_2023)
- AR (androgen receptor): ambiguous mode, (5% of 510 samples, HARTWIG_WGS_NSCLC_2023)
- ARHGEF10 (Rho guanine nucleotide exchange factor 10): activating, (1% of 510 samples, HARTWIG_WGS_NSCLC_2023)
- ARID1A (AT-rich interaction domain 1A): loss of function, (8% of 510 samples, HARTWIG_WGS_NSCLC_2023)
- ARID2 (AT-rich interaction domain 2): loss of function, (5% of 510 samples, HARTWIG_WGS_NSCLC_2023)
- ATM (ATM serine/threonine kinase): loss of function, (6% of 510 samples, HARTWIG_WGS_NSCLC_2023)
- B2M (beta-2-microglobulin): loss of function, (1% of 510 samples, HARTWIG_WGS_NSCLC_2023)
- BRAF (B-Raf proto-oncogene, serine/threonine kinase): activating, (6% of 510 samples, HARTWIG_WGS_NSCLC_2023)
- CBLB (Cbl proto-oncogene B): activating, (3% of 75 samples, CBIOP_WXS_NSCLC_MSKCC_2018)
- CDKN2A (cyclin dependent kinase inhibitor 2A): activating, (4% of 75 samples, CBIOP_WXS_NSCLC_MSKCC_2018) | loss of function, (9% of 510 samples, HARTWIG_WGS_NSCLC_2023)
- CREBBP (CREB binding lysine acetyltransferase): loss of function, (5% of 510 samples, HARTWIG_WGS_NSCLC_2023)
- CTNNB1 (catenin beta 1): activating, (3% of 510 samples, HARTWIG_WGS_NSCLC_2023)
- CYLD (CYLD lysine 63 deubiquitinase): loss of function, (3% of 510 samples, HARTWIG_WGS_NSCLC_2023)
- EGFR (epidermal growth factor receptor): activating, (16% of 75 samples, CBIOP_WXS_NSCLC_MSKCC_2018); (27% of 510 samples, HARTWIG_WGS_NSCLC_2023)
- ERBB2 (erb-b2 receptor tyrosine kinase 2): activating, (6% of 510 samples, HARTWIG_WGS_NSCLC_2023)
- GNAQ (G protein subunit alpha q): ambiguous mode, (1% of 510 samples, HARTWIG_WGS_NSCLC_2023)
- JAK2 (Janus kinase 2): loss of function, (2% of 510 samples, HARTWIG_WGS_NSCLC_2023)
- KEAP1 (kelch like ECH associated protein 1): loss of function, (12% of 75 samples, CBIOP_WXS_NSCLC_MSKCC_2018); (13% of 510 samples, HARTWIG_WGS_NSCLC_2023)
- KMT2D (lysine methyltransferase 2D): loss of function, (12% of 75 samples, CBIOP_WXS_NSCLC_MSKCC_2018); (10% of 510 samples, HARTWIG_WGS_NSCLC_2023)
- KRAS (KRas proto-oncogene, GTPase): activating, (25% of 75 samples, CBIOP_WXS_NSCLC_MSKCC_2018); (16% of 510 samples, HARTWIG_WGS_NSCLC_2023)
- LRP1B (LDL receptor related protein 1B): activating, (16% of 75 samples, CBIOP_WXS_NSCLC_MSKCC_2018)
- MAP2K1 (mitogen-activated protein kinase kinase 1): activating, (2% of 510 samples, HARTWIG_WGS_NSCLC_2023)
- MET (MET proto-oncogene, receptor tyrosine kinase): loss of function, (4% of 510 samples, HARTWIG_WGS_NSCLC_2023)
- MYH9 (myosin heavy chain 9): loss of function, (3% of 75 samples, CBIOP_WXS_NSCLC_MSKCC_2018)
- NF1 (neurofibromin 1): loss of function, (6% of 510 samples, HARTWIG_WGS_NSCLC_2023)
- NFE2L2 (NFE2 like bZIP transcription factor 2): activating, (4% of 510 samples, HARTWIG_WGS_NSCLC_2023)
- NIPBL (NIPBL cohesin loading factor): loss of function, (5% of 510 samples, HARTWIG_WGS_NSCLC_2023)
- NOTCH1 (notch receptor 1): loss of function, (6% of 510 samples, HARTWIG_WGS_NSCLC_2023)
- PBRM1 (polybromo 1): loss of function, (3% of 510 samples, HARTWIG_WGS_NSCLC_2023)
- PIK3CA (phosphatidylinositol-4,5-bisphosphate 3-kinase catalytic subunit alpha): activating, (7% of 510 samples, HARTWIG_WGS_NSCLC_2023)
- PTEN (phosphatase and tensin homolog): loss of function, (2% of 510 samples, HARTWIG_WGS_NSCLC_2023)
- PTPRK (protein tyrosine phosphatase receptor type K): activating, (3% of 510 samples, HARTWIG_WGS_NSCLC_2023)
- RB1 (RB transcriptional corepressor 1): loss of function, (5% of 75 samples, CBIOP_WXS_NSCLC_MSKCC_2018); (6% of 510 samples, HARTWIG_WGS_NSCLC_2023)
- RBM10 (RNA binding motif protein 10): activating, (3% of 75 samples, CBIOP_WXS_NSCLC_MSKCC_2018) | loss of function, (7% of 510 samples, HARTWIG_WGS_NSCLC_2023)
- RET (ret proto-oncogene): ambiguous mode, (5% of 510 samples, HARTWIG_WGS_NSCLC_2023)
- SETD1B (SET domain containing 1B, histone lysine methyltransferase): loss of function, (5% of 510 samples, HARTWIG_WGS_NSCLC_2023)
- SETD2 (SET domain containing 2, histone lysine methyltransferase): loss of function, (5% of 510 samples, HARTWIG_WGS_NSCLC_2023)
- SMAD4 (SMAD family member 4): loss of function, (4% of 510 samples, HARTWIG_WGS_NSCLC_2023)
- SMARCA4 (SWI/SNF related BAF chromatin remodeling complex subunit ATPase 4): loss of function, (11% of 75 samples, CBIOP_WXS_NSCLC_MSKCC_2018); (9% of 510 samples, HARTWIG_WGS_NSCLC_2023)
- STK11 (serine/threonine kinase 11): loss of function, (7% of 75 samples, CBIOP_WXS_NSCLC_MSKCC_2018); (10% of 510 samples, HARTWIG_WGS_NSCLC_2023)
- TFRC (transferrin receptor): loss of function, (3% of 75 samples, CBIOP_WXS_NSCLC_MSKCC_2018)
- TP53 (tumor protein p53): loss of function, (41% of 75 samples, CBIOP_WXS_NSCLC_MSKCC_2018); (55% of 510 samples, HARTWIG_WGS_NSCLC_2023)
- U2AF1 (U2 small nuclear RNA auxiliary factor 1): activating, (1% of 510 samples, HARTWIG_WGS_NSCLC_2023)
- ZNF395 (zinc finger protein 395): activating, (7% of 75 samples, CBIOP_WXS_NSCLC_MSKCC_2018)
